# hsf1

Organism: Homo sapiens
Source: Harmonizome dataset GeneRIF Biological Term Annotations
Set type: biological term
Association: gene-biological term associations from literature-supported statements describing functions of genes
Measurement: association by literature curation

heat shock transcription factor 1. The product of this gene is a heat-shock transcription factor. Transcription of heat-shock genes is rapidly induced after temperature stress. Hsp90, by itself and/or associated with multichaperone complexes, is a major repressor of this gene. [provided by RefSeq, Jul 2008] (NCBI Entrez Gene Database, 3297)

Genes (76):
RAF1 MAPT ABCB1 MIR34A SUMO2 CYBB SERPINH1 BRINP1 SUMO1 FUT4 MTOR MAPK3 ERBB2 HSPA4 HSPA1A STUB1 NAT1 PLK1 OCLN HYPK YWHAE PRKDC CASP3 MAPK1 KRAS
TTR TP73 HMOX1 SNCA FILIP1L RPS19BP1 NF1 HSPB1 SERPINE1 HSF1 SEPTIN5 HSF4 RET MTA1 SLC1A2 SUMO3 CSNK2A1 FASLG BCL2L1 SIRT1 DNAJB1 NTN1 TP53 MAPKAPK2 NCOA6
ZFAND2A CYBA ATG7 PRKACA NFE2L2 HSF2 EP300 KMT2A HSP90AA1 RALBP1 MIF AGER PIN1 SP1 RGS2 GSK3B SYMPK REPS2 SPI1 FOXM1 STAT1 NFATC2 PRKCI NR5A1 RPA1
XAF1
